Gene set: EPAS1 mouse
Species: Mus musculus
Database: Enrichr library TRRUST Transcription Factors 2019
Set type: curated targets of a transcription factor
Resource: https://www.grnpedia.org/trrust/

Genes (13):
- Abcg2 (ATP binding cassette subfamily G member 2 (Junior blood group))
- Cdh5 (cadherin 5)
- Cited2 (Cbp/p300-interacting transactivator, with Glu/Asp-rich carboxy-terminal domain, 2)
- Col10a1 (collagen, type X, alpha 1)
- Efna1 (ephrin A1)
- Epo (erythropoietin)
- Flt1 (FMS-like tyrosine kinase 1)
- Fxn (frataxin)
- Kdr (kinase insert domain protein receptor)
- Pou5f1 (POU domain, class 5, transcription factor 1)
- Runx2 (runt related transcription factor 2)
- Serpine1 (serine (or cysteine) peptidase inhibitor, clade E, member 1)
- Vcam1 (vascular cell adhesion molecule 1)
